# r6 part of paragigantocellular nucleus

Organism: Mus musculus
Source: Enrichr library Allen Brain Atlas
Set type: genes expressed above or below the brain average in a brain structure
Resource: http://www.brain-map.org/

Up-regulated or higher (301):
Zfp341 Pigv Prrg4 Pear1 Rhag Cfap68 Pcnx3 Lypd4 SLCO6A1 Hacd1 Zfx Gngt1 Fan1 Znrd2 Hspa12b Slc6a6 Tstd2 Gdf15 Tfpi Hpx Prodh2 Lpxn Fut4 Tcta ZNF471
Isoc1 Ghrhr Fbxl7 Taar5 Gsx2 Pof1b Galr2 Brca2 Col6a6 Mos Pot1a Tjp3 Rbm4b Sack1c Ctnna3 Btnl9 Gramd2b Gigyf2 TAS2R4 Slamf1 Acad8 Atp1b4 Il1b Taf7l Dapk3
Dmac2l Fam170a Mki67 Mis18bp1 C9ORF85 Traf3 Cacng1 Or4q3 Shd Setbp1 Galntl5 Nxph2 Cnn1 Ctrl Bnipl Ocm Frs3 Bin3 Stab1 Emilin3 Slc6a18 Mgp Spint4 Dnase1 Pla2g4a
Gpr45 Rnf222 Eif4ebp3 Galnt1 Gbx2 Pdgfrl Hgd Serpina5 Msh5 Umodl1 Mcm6 Kcnmb2 Allc TAS2R41 Rel Spryd4 Awat1 Tdrd1 Msto1 Ccdc38 Gpr82 Pcdhga2 Saxo1 Angptl1 Qprt
Popdc2 Kctd5 Artn Elf4 Syt4 Ccl17 Trat1 C11ORF94 Klhl15 Fgf15 Edem1 Wnt3a Agr3 Eif4a3 Cib2 Thtpa Pdzd7 Lad1 Tmprss7 Tmem17 Unc45b Lmx1b Irak3 Arpc1b Cda
Bend3 Shq1 Irf7 Usp42 Wt1 Alx1 Apob Tssk3 Atpaf2 Sema4f KIAA1324L Adamts10 Zfp503 Pcdhb1 Utp15 Spats1 Acsl1 Irak1bp1 Cryl1 Ncoa4 Zfp641 Aknad1 Hmgb4 Slc22a13 Ift54
Ccr4 Cop1 Ttpa Otop1 Or2t6 Cnga2 Mitf Lysmd3 Herc6 Tm7sf2 Snx6 Cbx8 Pla2r1 Scn7a ZNF208 Grin3b Prpsap1 Or10c1 Ryk Hdac10 Il20ra Pgrmc2 C16ORF95 Ehmt1 Prpf3
Trpm6 Abhd10 ZNF189 Dram2 Or10j5 Ucp3 Cdc42ep5 Slc35f2 Sord Hoxd10 Nfatc3 Tshr Aicda Slc6a19 Myo6 Zcwpw1 Bpifb4 Egf Slc2a4 Mlxipl Crbn Cdc25a Or1m1 Muc20 Mrgpre
Spn Dcaf10 Sctr Fbxo17 Edil3 Acot8 St6galnac4 Tex13b Tnfsf18 Fbxo36 Sgpp1 Wdr45 Palb2 Dnajc5b Hlx LOC730159 Leprot Lgr5 Syce2 Ttc29 Mepe CHST6 Klhl25 Pask Arl13a
Cd3e Vwa5b1 VN1R4 Clpx Plekhm1 Ephb4 Pi4k2b Tfb1m Slc25a47 Mcm3 Klf2 Ppp1r27 C14ORF2 Slc15a3 Fhit Banf2 C9ORF64 Ndst2 Pgm3 Cenpq Dnaaf19 Atad2b Agbl2 Atl1 Cd300lg
Pycr2 Cyth2 Sema3b Ppox Thumpd2 Pknox1 Sfrp4 Kcnj16 Igf1 Eml6 Lrp2bp Myh7 Rfx6 Tceal7 Agr2 Rcbtb2 Taar6 Dus4l Usp40 Sncg Tmem54 Upk1b Gtse1 Psma8 Aldh1a3
Aif1 Asnsd1 Upf3b Fsip2 Ctf1 Trip11 Mmp28 Ly6g5c Pcdhga11 Nlrc4 Tmem45a Zfp750 Dytn Ptpn18 Smpdl3b Tshb Oasl2 Plin4 Foxa3 Plac8 Gabpa Bcl10 Ccs Inhbe Serpini2
Slc25a31

Down-regulated or lower (300):
Itprip, Pcdha7, Glt6d1, Snapc3, Slc39a4, Arrb2, Rela, Slc38a11, Dnajb13, Mmp20, Bhlhe23, Lrrc43, Upk3b, Rapgef1, Acot4, Zcchc24, Fbxl5, Sntn, U2af2, Ccr10, Ltbp4, Kcnh3, Ubl3, Trim40, Sntb2,
Htr7, Gprc5a, ZNF606, Icam4, Med30, Ambp, Zfp638, C16ORF96, Dmrt1, Tm4sf1, Atat1, Ribc2, Ankrd45, Prkd1, Ptprb, Tmie, Gjd3, Cenpk, Galnt13, Btf3l4, Atf1, Pdxp, Zmat1, Dmrtc2, Cyp27b1,
C11ORF68, H2ac15, C1rl, Nme6, Plau, Rps18, Ctse, Gpr162, Get3, Pgm2l1, Slc24a3, Il20, Slc2a12, HMP19, Pdha1, H2az2, Or1q1, Hr, Hs3st3a1, Tm2d3, Cul1, Psmd4, Syt14, Pabir1, Plekha4,
Ccdc68, Morc3, Dtnb, Myl6, Guca2b, Or1l8, Sema3f, Map3k2, Slc7a11, Cxcr3, Ntan1, Med12l, Abca9, Kif2b, Zswim4, Syt6, C6ORF201, Brwd1, Pdzd8, Aqp3, Pgpep1, Gja4, Lsm11, Srfbp1, Rasl11b,
Upk1a, Areg, Slc43a3, Angel1, Diablo, Il17b, Acot1, Zc3h10, Mri1, Flot1, Armcx3, Chtf8, Hmg20a, Papola, Cbfa2t2, Mapk7, Mpl, Shisa7, Myom1, Tmem150a, N4bp2, Rccd1, Rplp0, Serpinb8, Zfp207,
Hacl1, Hspb7, Il1rapl2, Emilin1, Abcd1, Lrrc52, Agbl5, Dbr1, Plxdc1, Krt18, Prkg1, C9ORF78, Ppp1r3c, Atp6v1d, Dph2, Srpx2, Cd47, Slc19a3, Syt1, Glra3, Kbtbd4, Pax1, Itgae, Fiz1, Thbs1,
Arhgap45, Nars1, Slc39a7, Ctps2, Mrpl14, Lyl1, Trpa1, Pigs, Gal3st3, OR13C8, Ttc13, Snap25, Fbxl8, Apip, Or1b1, Ndfip1, Mrpl38, Aars1, Fbxo22, Gli2, Mboat2, Il23a, Nipal2, Deaf1, Pou3f2,
Ttc36, Taf8, Chga, Lzts2, Oplah, Plek, Ripk1, Pef1, Ush2a, Mefv, Dnaaf11, Hp, Tsnaxip1, Stk25, Stx11, Usp43, Pdia2, Chd4, Gpr63, Ap4e1, Zp2, Igfbp5, Polr2d, Trim38, Ywhae,
Zmym6, Eif2b1, Hexd, C1ORF189, Cspg4, Ncdn, Cabp2, Psap, Txndc9, Zfp335, Smc4, Rpl6, Alpl, Rpl7, Chrng, Fkbp11, Zbtb8a, Ppp6r3, Xrcc4, Fbxl20, Cd200r1l, Dcaf12, Il17f, Brwd3, Rsl24d1,
Dlx3, Banp, Ranbp9, Mei1, Celf2, Pnp, Cenpe, Insrr, Ntrk1, Snx13, Ccdc14, Efcab6, Rgs9bp, Sulf1, Slc7a4, Lancl1, Adsl, Dtx4, Cdx1, B9d1, Syde1, Pcid2, Wfs1, Cthrc1, Ednrb,
Pdss2, Mmd, Jph2, Grap, Krt8, Lcn6, Lgals3, Lin7a, Rab3a, Arhgdib, Tmem132a, Nfkb1, Wdr37, St8sia2, Zyg11a, Myo15a, Xrcc1, C12ORF55, Cdk10, C8g, Gorab, Cib4, Snx18, Paqr3, Lrit1,
Ncaph, Wnk4, Srsf11, Tbc1d20, C16ORF91, Dtx3, Atp6v0a2, Ier5l, Cuedc1, Tubb2b, Taf2, Dtx2, Ppt2, Cntnap4, Cirbp, C2cd2l, Gabbr1, Zfp92, Malt1, Galnt6, Tafa2, S100a8, Qrfpr, Narf, Zfp239
